Organism: Mus musculus
Source: CellMarker 2.0
Tissue: Embryo
Condition: normal

Marker genes (6):
- Somatostatin: experiment (PMID 22034992)
- Insulin-2: experiment (PMID 16698177)
- Pancreatic polypeptide: experiment (PMID 12490294)
- Insulin-1: experiment (PMID 16698177)
- Neurog3 (neurogenin 3): experiment (PMID 12490294, 16698177)
- Glucagon: experiment (PMID 22034992)

Cell type: Endocrine cell, Embryo
Cell Ontology: CL:0000163
Papers: Direct lineage tracing reveals the ontogeny of pancreatic cell fates during mouse embryogenesis. Mechanisms of development 2002 (PMID 12490294) | Presence of endocrine and exocrine markers in EGFP-positive cells from the developing pancreas of a nestin/EGFP mouse. Molecular and cellular endocrinology 2006 (PMID 16698177) | Temporal restriction of pancreatic branching competence during embryogenesis is mirrored in differentiating embryonic stem cells. Stem cells and development 2011 (PMID 22034992)
